phosphoric ester hydrolase activity
Pseudomonas aeruginosa PAO1, Gene Ontology annotations

Catalysis of the reaction: RPO-R' + H2O = RPOOH + R'H. This reaction is the hydrolysis of any phosphoric ester bond, any ester formed from orthophosphoric acid, O=P(OH)3.

Identifier: GO:0042578
Parent terms: is a hydrolase activity, acting on ester bonds
Child terms with annotated genes: phosphoric diester hydrolase activity (44); phosphatase activity (57); triphosphoric monoester hydrolase activity (2); diphosphoric monoester hydrolase activity (3)
Aspect: molecular function
Evidence codes: IEA electronic annotation

Genes annotated directly (1):
- plcH (hemolytic phospholipase C): enables, IEA

Further genes annotated to more specific terms (104):
PA2200, retS, PA2067, stp1, PA3462, surE, gacS, rppH, PA0574, PA1433, cca, rocR, PA5364, cpdA, PA4792, PA3886, PA0285, pqqB, PA1143, phoA, PA1769, PA3818, PA1616, PA1782, PA0431,
PA2567, plcN, PA5295, fliN, aruS, PA0688, arr, plcB, morA, PA0861, cysQ, PA0335, PA4781, PA4929, mtnC, PA3727, PA5442, PA4960, atsA, PA4108, ligT, PA1831, pppA, PA0608, cheY,
PA1089, rocS1, glpQ, PA0190, PA2449, PA2974, fimX, PA0172, bifA, PA1785, PA5484, PA2352, PA1865, aceK, PA2990, mucR, PA2572, pchP, PA3311, PA0065, apaH, glnD, dgt, fbp, PA2803,
PA5177, PA4353, crc, PA0575, pldA, PA5089, PA3825, phoR, tpbA, PA3087, PA5017, PA3172, PA3372, pgpA, PA2133, ptpA, PA3258, PA0810, PA1878, spoT, thrH, PA3043, relA, PA4458, phnX,
PA1280, PA5547, PA0006, cheZ
